lymphocyte proliferation
Danio rerio, FishEnrichr library Phenotype GeneRIF Predicted zscore

Set type: genes predicted for the term from their co-expression with genes already linked to it

Genes (86):
- csf3a (colony stimulating factor 3 (granulocyte) a)
- rhol (rhodopsin, like)
- slc31a1 (solute carrier family 31 member 1)
- hamp (hepcidin antimicrobial peptide)
- dla (deltaA)
- fus (FUS DNA/RNA binding protein)
- opn1lw1 (opsin 1 (cone pigments), long-wave-sensitive, 1)
- tspan36 (tetraspanin 36)
- gatd3l (glutamine amidotransferase class 1 domain containing 3, like)
- rpl22l1 (ribosomal protein L22-like 1)
- grna (granulin a)
- guca1ab.1 (guanylate cyclase activator 1Ab.1)
- prnpa (prion protein a (Kanno blood group))
- rho (rhodopsin)
- cdkn1ca (cyclin dependent kinase inhibitor 1Ca)
- rps19 (ribosomal protein S19)
- cd2ap (CD2 associated protein)
- fabp2 (fatty acid binding protein 2, intestinal)
- fezf2 (FEZ family zinc finger 2)
- elocb (elongin C paralog b)
- nme2a (NME/NM23 nucleoside diphosphate kinase 2a)
- bdh2 (3-hydroxybutyrate dehydrogenase 2)
- entpd1 (ectonucleoside triphosphate diphosphohydrolase 1)
- foxo4 (forkhead box O4)
- rgs2 (regulator of G protein signaling 2)
- slc3a2a (solute carrier family 3 member 2a)
- tars1 (threonyl-tRNA synthetase 1)
- fzd2 (frizzled class receptor 2)
- rab1ab (RAB1A, member RAS oncogene family b)
- tnfrsf1a (tumor necrosis factor receptor superfamily, member 1a)
- grifin (galectin-related inter-fiber protein)
- cd36 (CD36 molecule (CD36 blood group))
- gsk3ba (glycogen synthase kinase 3 beta, genome duplicate a)
- vsx2 (visual system homeobox 2)
- rbp3 (retinol binding protein 3)
- naca (nascent polypeptide associated complex subunit alpha)
- mcamb (melanoma cell adhesion molecule b)
- myo1b (myosin IB)
- mfng (MFNG O-fucosylpeptide 3-beta-N-acetylglucosaminyltransferase)
- tbx2a (T-box transcription factor 2a)
- tbx2b (T-box transcription factor 2b)
- mafba (MAF bZIP transcription factor Ba)
- pax6a (paired box 6a)
- slc20a1b (solute carrier family 20 member 1b)
- elovl4b (ELOVL fatty acid elongase 4b)
- hmx1 (H6 family homeobox 1)
- bhlhe22 (basic helix-loop-helix family, member e22)
- otpb (orthopedia homeobox b)
- six3b (SIX homeobox 3b)
- apoc1 (apolipoprotein C1)
- tm4sf4 (transmembrane 4 L six family member 4)
- mpeg1.1 (macrophage expressed 1, tandem duplicate 1)
- fabp1b.1 (fatty acid binding protein 1b, tandem duplicate 1)
- opn4.1 (opsin 4.1)
- vsx1 (visual system homeobox 1 homolog, chx10-like)
- bbs1 (Bardet-Biedl syndrome 1)
- nqo1 (NAD(P)H dehydrogenase, quinone 1)
- rpl36 (ribosomal protein L36)
- gbx2 (gastrulation brain homeobox 2)
- inaa (internexin neuronal intermediate filament protein, alpha a)
- tmsb4x (thymosin beta 4 X-linked)
- six6b (SIX homeobox 6b)
- cdc14aa (cell division cycle 14Aa)
- agt (angiotensinogen)
- enpp1 (ectonucleotide pyrophosphatase/phosphodiesterase 1)
- slc7a7 (solute carrier family 7 member 7)
- mdka (midkine a)
- rpl22 (ribosomal protein L22)
- dhrs9 (dehydrogenase/reductase 9)
- tnfb (tumor necrosis factor b (TNF superfamily, member 2))
- pax6b (paired box 6b)
- opn1lw2 (opsin 1 (cone pigments), long-wave-sensitive, 2)
- tfap2a (transcription factor AP-2 alpha)
- ascl1a (achaete-scute family bHLH transcription factor 1a)
- pitx3 (paired-like homeodomain 3)
- tm4sf5 (transmembrane 4 L six family member 5)
- shc1 (SHC (Src homology 2 domain containing) transforming protein 1)
- eif1axb (eukaryotic translation initiation factor 1A X-linked b)
- pmaip1 (phorbol-12-myristate-13-acetate-induced protein 1)
- six7 (SIX homeobox 7)
- opn1sw2 (opsin 1 (cone pigments), short-wave-sensitive 2)
- hs3st3l (heparan sulfate (glucosamine) 3-O-sulfotransferase 3-like)
- cyp3a65 (cytochrome P450, family 3, subfamily A, polypeptide 65)
- gamt (guanidinoacetate N-methyltransferase)
- lyn (LYN proto-oncogene, Src family tyrosine kinase)
- ifi30a (IFI30 lysosomal thiol reductase a)
